Gene list: klf6
Species: Homo sapiens
Database: Harmonizome dataset GeneRIF Biological Term Annotations
Description: Kruppel-like factor 6. This gene encodes a member of the Kruppel-like family of transcription factors. The zinc finger protein is a transcriptional activator, and functions as a tumor suppressor. Multiple transcript variants encoding different isoforms have been found for this gene, some of which are implicated in carcinogenesis. [provided by RefSeq, May 2009] (NCBI Entrez Gene Database, 1316)
Set type: biological term
Association: gene-biological term associations from literature-supported statements describing functions of genes
Measurement: association by literature curation

Genes (39):
- ACVRL1 (activin A receptor like type 1)
- ALOX5 (arachidonate 5-lipoxygenase)
- ASAH1 (N-acylsphingosine amidohydrolase 1)
- BRAF (B-Raf proto-oncogene, serine/threonine kinase)
- CCL23 (C-C motif chemokine ligand 23)
- CDH1 (cadherin 1)
- CDKN1A (cyclin dependent kinase inhibitor 1A)
- CERS2 (ceramide synthase 2)
- CGB3 (chorionic gonadotropin subunit beta 3)
- DAPK2 (death associated protein kinase 2)
- E2F1 (E2F transcription factor 1)
- ERBB2 (erb-b2 receptor tyrosine kinase 2)
- GSK3B (glycogen synthase kinase 3 beta)
- HDAC3 (histone deacetylase 3)
- HGF (hepatocyte growth factor)
- IGF1 (insulin like growth factor 1)
- KIF6 (kinesin family member 6)
- KLF2 (KLF transcription factor 2)
- KLF6 (KLF transcription factor 6)
- KRAS (KRas proto-oncogene, GTPase)
- LCOR (ligand dependent nuclear receptor corepressor)
- MIR181A2 (microRNA 181a-2)
- MIR181B1 (microRNA 181b-1)
- MYC (MYC proto-oncogene, bHLH transcription factor)
- NFKB1 (nuclear factor kappa B subunit 1)
- NOS2 (nitric oxide synthase 2)
- PDCD4 (programmed cell death 4)
- PMAIP1 (phorbol-12-myristate-13-acetate-induced protein 1)
- PPARG (peroxisome proliferator activated receptor gamma)
- PSG5 (pregnancy specific beta-1-glycoprotein 5)
- PTTG1 (PTTG1 regulator of sister chromatid separation, securin)
- RELA (RELA proto-oncogene, NF-kB subunit)
- RUNX1 (RUNX family transcription factor 1)
- SP1 (Sp1 transcription factor)
- TFPI2 (tissue factor pathway inhibitor 2)
- TGFB1 (transforming growth factor beta 1)
- TP53 (tumor protein p53)
- TP73 (tumor protein p73)
- TXNIP (thioredoxin interacting protein)
